# regulation of actin filament depolymerization

Organism: Homo sapiens
Source: Harmonizome dataset GO Biological Process Annotations 2015
Set type: biological process

Any process that modulates the frequency, rate or extent of the disassembly of actin filaments by the removal of actin monomers from a filament. (Gene Ontology, GO_0030834)

Genes (44):
- ADD1 (adducin 1)
- ADD2 (adducin 2)
- AVIL (advillin)
- CAPG (capping actin protein, gelsolin like)
- CAPZA1 (capping actin protein of muscle Z-line subunit alpha 1)
- CAPZA2 (capping actin protein of muscle Z-line subunit alpha 2)
- CAPZA3 (capping actin protein of muscle Z-line subunit alpha 3)
- CAPZB (capping actin protein of muscle Z-line subunit beta)
- CARMIL1 (capping protein regulator and myosin 1 linker 1)
- CFL1 (cofilin 1)
- CFL2 (cofilin 2)
- DMTN (dematin actin binding protein)
- DSTN (destrin, actin depolymerizing factor)
- EPS8 (EGFR pathway substrate 8, signaling adaptor)
- F2RL1 (F2R like trypsin receptor 1)
- GSN (gelsolin)
- LIMA1 (LIM domain and actin binding 1)
- LMOD1 (leiomodin 1)
- LMOD2 (leiomodin 2)
- LMOD3 (leiomodin 3)
- PDXP (pyridoxal phosphatase)
- PLEK (pleckstrin)
- PLEKHH2 (pleckstrin homology, MyTH4 and FERM domain containing H2)
- RDX (radixin)
- SCIN (scinderin)
- SEMA5A (semaphorin 5A)
- SH3BGRL3 (SH3 domain binding glutamate rich protein like 3)
- SHROOM2 (shroom family member 2)
- SPECC1L (sperm antigen with calponin homology and coiled-coil domains 1 like)
- SPTA1 (spectrin alpha, erythrocytic 1)
- SPTAN1 (spectrin alpha, non-erythrocytic 1)
- SPTB (spectrin beta, erythrocytic)
- SPTBN1 (spectrin beta, non-erythrocytic 1)
- SPTBN2 (spectrin beta, non-erythrocytic 2)
- SPTBN4 (spectrin beta, non-erythrocytic 4)
- SPTBN5 (spectrin beta, non-erythrocytic 5)
- TMOD1 (tropomodulin 1)
- TMOD2 (tropomodulin 2)
- TMOD3 (tropomodulin 3)
- TMOD4 (tropomodulin 4)
- TRIOBP (TRIO and F-actin binding protein)
- TWF2 (twinfilin actin binding protein 2)
- VIL1 (villin 1)
- VILL (villin like)

Link: http://amigo.geneontology.org/amigo/term/GO:0030834
